Relations of Homo sapiens MYOT in curated interaction databases, through Pathway Commons

MYOT interacts with ACTN1 (BioGRID/HPRD) [PMID 12499399, 26871637]; ACTN2 (IntAct/BioGRID) [PMID 26871637]; ACTN3 (IntAct/BioGRID) [PMID 32296183]; AGRN (BioGRID) [PMID 29872149]; APP (BioGRID) [PMID 21244100, 21832049]; AXIN1 (IntAct/BioGRID) [PMID 21988832]; DOCK9 (IntAct/BioGRID) [PMID 23414517]; FLNA (HPRD) [PMID 11038172]; FLNC (IntAct/BioGRID/HPRD) [PMID 11038172]; GPRASP2 (BioGRID) [PMID 21988832]; LRP12 (IntAct/HPRD) [PMID 12809483]; NME7 (IntAct/BioGRID) [PMID 25416956]; PDLIM3 (IntAct/BioGRID) [PMID 23414517]; PFDN5 (IntAct/BioGRID) [PMID 32296183]; ST7 (BioGRID) [PMID 12809483]; TFG (BioGRID) [PMID 21988832]; TRIM55 (BIND/BioGRID) [PMID 15967462, 18157088]; TRIM63 (BioGRID) [PMID 15967462, 18157088].